Organism: Homo sapiens
Source: miEAA, NPInter mature

microRNAs (41):
- hsa-miR-106a-3p
- hsa-miR-106b-3p
- hsa-miR-1207-3p
- hsa-miR-1256
- hsa-miR-1266-5p
- hsa-miR-1268a
- hsa-miR-1270
- hsa-miR-137-3p
- hsa-miR-17-3p
- hsa-miR-194-3p
- hsa-miR-20a-3p
- hsa-miR-20b-3p
- hsa-miR-2861
- hsa-miR-302f
- hsa-miR-3118
- hsa-miR-3151-5p
- hsa-miR-3192-5p
- hsa-miR-33a-3p
- hsa-miR-370-3p
- hsa-miR-4257
- hsa-miR-4307
- hsa-miR-4317
- hsa-miR-489-3p
- hsa-miR-519a-3p
- hsa-miR-519b-3p
- hsa-miR-519c-3p
- hsa-miR-519d-3p
- hsa-miR-520g-3p
- hsa-miR-520h
- hsa-miR-526b-3p
- hsa-miR-541-3p
- hsa-miR-542-3p
- hsa-miR-548n
- hsa-miR-548t-5p
- hsa-miR-620
- hsa-miR-648
- hsa-miR-654-3p
- hsa-miR-876-3p
- hsa-miR-92a-2-5p
- hsa-miR-93-3p
- hsa-miR-96-3p

microRNA set: S100A11
